Organism: Xenopus tropicalis
Source: Alliance of Genome Resources disease annotations
Evidence codes: IEA electronic annotation

Associated genes (1):
- ndufs6 (NADH:ubiquinone oxidoreductase subunit S6): implicated via orthology, IEA based on NDUFS6 (Hsa)

Disease: nuclear type mitochondrial complex I deficiency 9
A nuclear type mitochondrial complex I deficiency that has material basis in homozygous or compound heterozygous mutation in the NDUFS6 gene on chromosome 5p15.33.
Identifier: DOID:0112073
Synonyms: MC1DN9; NDUFS6-RELATED CONDITION
Parent terms: is a autosomal recessive disease; is a nuclear type mitochondrial complex I deficiency
